Organism: Homo sapiens
Source: DSigDB
Evidence: Therapeutic Target Database

Inhibitor (5):
- AVPR1A (arginine vasopressin receptor 1A)
- CYP3A4 (cytochrome P450 family 3 subfamily A member 4)
- MC4R (melanocortin 4 receptor)
- OPRL1 (opioid related nociceptin receptor 1)
- TACR2 (tachykinin receptor 2)

Compound: PMX-53
